# PMC9773133-DataSheet 1.pdf-0-BRAF BRAF

Organism: Homo sapiens
Source: Enrichr library Rummagene kinases
Set type: gene sets mined from supplementary tables of open-access papers
Resource: https://rummagene.com/

Genes (11):
PPM1D PIGA CBLC CBL NPM1 PDGFRA CALR CDKN2A NRAS PHF6 CBLB

Study: PMC9773133
